# positive regulation of protein insertion into mitochondrial membrane involved in apoptotic signaling pathway (GO:1900740)

Organism: Homo sapiens
Source: miEAA, GO Annotations indirect mature

microRNAs (132):
- hsa-miR-4649-3p
- hsa-miR-6820-5p
- hsa-miR-4286
- hsa-miR-4325
- hsa-miR-4480
- hsa-miR-125a-5p
- hsa-miR-33a-5p
- hsa-miR-4640-3p
- hsa-miR-421
- hsa-miR-143-3p
- hsa-miR-3662
- hsa-miR-7152-5p
- hsa-miR-450b-5p
- hsa-miR-6887-5p
- hsa-miR-4767
- hsa-miR-1910-5p
- hsa-miR-504-5p
- hsa-miR-30d-5p
- hsa-miR-193a-3p
- hsa-miR-1252-5p
- hsa-miR-3150b-3p
- hsa-miR-4726-3p
- hsa-miR-222-3p
- hsa-miR-507
- hsa-miR-497-3p
- hsa-miR-4324
- hsa-miR-6795-3p
- hsa-miR-888-5p
- hsa-miR-6828-5p
- hsa-miR-1468-3p
- hsa-miR-29a-3p
- hsa-miR-10a-5p
- hsa-miR-4264
- hsa-miR-6769b-5p
- hsa-miR-1225-3p
- hsa-miR-544b
- hsa-miR-625-5p
- hsa-miR-30b-5p
- hsa-miR-4280
- hsa-miR-371b-5p
- hsa-miR-3163
- hsa-miR-199a-3p
- hsa-miR-374b-3p
- hsa-miR-876-3p
- hsa-miR-433-3p
- hsa-miR-7703
- hsa-miR-6753-5p
- hsa-miR-186-5p
- hsa-miR-541-3p
- hsa-miR-616-5p
- hsa-miR-548x-5p
- hsa-miR-125b-5p
- hsa-miR-5586-3p
- hsa-miR-296-5p
- hsa-miR-30e-5p
- hsa-miR-744-5p
- hsa-miR-33b-5p
- hsa-miR-4524a-5p
- hsa-miR-92a-3p
- hsa-miR-4524b-5p
- hsa-miR-548f-5p
- hsa-miR-4770
- hsa-miR-665
- hsa-miR-483-3p
- hsa-miR-7154-5p
- hsa-miR-4271
- hsa-miR-221-3p
- hsa-miR-759
- hsa-miR-2861
- hsa-miR-24-3p
- hsa-miR-6089
- hsa-miR-590-3p
- hsa-miR-149-5p
- hsa-miR-664a-3p
- hsa-miR-4282
- hsa-miR-4795-3p
- hsa-miR-4523
- hsa-miR-323a-5p
- hsa-miR-2467-3p
- hsa-miR-3074-5p
- hsa-miR-1915-3p
- hsa-miR-23b-3p
- hsa-miR-3663-3p
- hsa-miR-548g-5p
- hsa-miR-4725-3p
- hsa-miR-378a-5p
- hsa-miR-4775
- hsa-miR-203a-3p
- hsa-miR-654-5p
- hsa-miR-6769a-5p
- hsa-miR-484
- hsa-miR-4784
- hsa-miR-6088
- hsa-miR-6780b-5p
- hsa-miR-1277-5p
- hsa-miR-6795-5p
- hsa-miR-8060
- hsa-miR-29c-3p
- hsa-miR-455-3p
- hsa-miR-3190-5p
- hsa-miR-193b-3p
- hsa-miR-4708-5p
- hsa-miR-126-5p
- hsa-miR-548s
- hsa-miR-1228-5p
- hsa-miR-140-3p
- hsa-miR-615-3p
- hsa-miR-557
- hsa-miR-548aj-5p
- hsa-miR-4733-3p
- hsa-miR-373-5p
- hsa-miR-6840-3p
- hsa-miR-892b
- hsa-miR-4755-3p
- hsa-miR-877-5p
- hsa-miR-765
- hsa-miR-214-3p
- hsa-miR-1200
- hsa-miR-3680-3p
- hsa-miR-30c-5p
- hsa-miR-496
- hsa-miR-29b-3p
- hsa-miR-4779
- hsa-miR-5008-5p
- hsa-miR-92a-2-5p
- hsa-miR-3943
- hsa-miR-30a-5p
- hsa-miR-3124-3p
- hsa-miR-548aw
- hsa-miR-3926
- hsa-miR-3613-3p
- hsa-miR-6764-5p
